# pyrimidine nucleotide-sugar transmembrane transport

Organism: Candida parapsilosis CDC317
Source: Gene Ontology annotations
Aspect: biological process
Evidence codes: IEA electronic annotation

The process in which a pyrimidine nucleotide-sugar is transported across a membrane. Pyrimidine nucleotide-sugars are pyrimidine nucleotides in glycosidic linkage with a monosaccharide or monosaccharide derivative.

Genes annotated directly (1):
- CPAR2_503660 (uncharacterized protein): acts upstream of or within, IEA

Further genes annotated to more specific terms (1):
HUT1

Identifier: GO:0090481
Synonyms: pyrimidine nucleotide-sugar membrane transport
Parent terms: is a nucleotide-sugar transmembrane transport
Child terms with annotated genes: UDP-glucose transmembrane transport (1)
